# PD228406

Organism: Homo sapiens
Source: Probes & Drugs

Targets (4):
- ALDH1A1 (aldehyde dehydrogenase 1 family member A1): biochemical pActivity 4.9
- TGR: biochemical pActivity 4.5
- KMT2A (lysine methyltransferase 2A): biochemical pActivity 4.65
- MEN1 (menin 1): biochemical pActivity 4.65
